Organism: Homo sapiens
Source: Harmonizome dataset DGIdb Drug Targets 2026
Set type: drug
Association: protein-drug associations by data aggregation and curation
Measurement: association by data aggregation

Genes (31):
- APOD (apolipoprotein D)
- TMSB10 (thymosin beta 10)
- APOA2 (apolipoprotein A2)
- RBP3 (retinol binding protein 3)
- NRIP1 (nuclear receptor interacting protein 1)
- CRABP2 (cellular retinoic acid binding protein 2)
- CEACAM1 (CEA cell adhesion molecule 1)
- IVL (involucrin)
- IFI27 (interferon alpha inducible protein 27)
- ALDH1A2 (aldehyde dehydrogenase 1 family member A2)
- MYB (MYB proto-oncogene, transcription factor)
- RPE65 (retinoid isomerohydrolase RPE65)
- CALR (calreticulin)
- CYP27A1 (cytochrome P450 family 27 subfamily A member 1)
- TPM3 (tropomyosin 3)
- RARA (retinoic acid receptor alpha)
- FST (follistatin)
- CD28 (CD28 molecule)
- RARG (retinoic acid receptor gamma)
- RARB (retinoic acid receptor beta)
- PLA2G1B (phospholipase A2 group IB)
- TG (thyroglobulin)
- SERPINE1 (serpin family E member 1)
- TGM2 (transglutaminase 2)
- MMP2 (matrix metallopeptidase 2)
- MAPK3 (mitogen-activated protein kinase 3)
- TGFB1 (transforming growth factor beta 1)
- SLC2A4 (solute carrier family 2 member 4)
- PIK3CB (phosphatidylinositol-4,5-bisphosphate 3-kinase catalytic subunit beta)
- PIK3CG (phosphatidylinositol-4,5-bisphosphate 3-kinase catalytic subunit gamma)
- PIK3CA (phosphatidylinositol-4,5-bisphosphate 3-kinase catalytic subunit alpha)

Gene set: RETINOIC ACID AGENT
Link: https://dgidb.org/results?searchType=drug&searchTerms=RETINOIC ACID AGENT
